Phenotype: cranial ganglion maturation
Species: Danio rerio
Database: ZFIN single-gene phenotypes, by affected structure or process
Description: A developmental process, independent of morphogenetic (shape) change, that is required for a cranial ganglion to attain its fully functional state.
Identifier: GO:0061558
Parent terms: is a ganglion maturation; part of cranial nerve maturation; part of cranial ganglion development
Aspect: biological process

Genes whose perturbation gives this phenotype (1):
- sox32 (SRY-box transcription factor 32): (decreased process quality) w37Tg + MO1-sox32 ZDB-PUB-140220-17
